microRNA set: Slc33a1
Species: Mus musculus
Database: miEAA, NPInter mature

microRNAs (2):
mmu-miR-96-5p, mmu-miR-182-5p
